Organism: Homo sapiens
Source: Enrichr library PFOCR Pathways 2023
Set type: genes read from a pathway figure of a published paper
Resource: https://pfocr.wikipathways.org/

Genes (9):
- BCL10 (BCL10 immune signaling adaptor)
- BTK (Bruton tyrosine kinase)
- CARD11 (caspase recruitment domain family member 11)
- CD19 (CD19 molecule)
- LYN (LYN proto-oncogene, Src family tyrosine kinase)
- MALT1 (MALT1 paracaspase)
- MYC (MYC proto-oncogene, bHLH transcription factor)
- PLCG2 (phospholipase C gamma 2)
- SYK (spleen associated tyrosine kinase)

Set: PMC4136419 F1
Study: PMC4136419
